Organism: Homo sapiens
Source: Enrichr library huMAP
Set type: proteins that physically interact with the named protein or belong to its complex
Resource: http://proteincomplexes.org/

Genes (9):
DDX21, DHX30, GNL3, GZF1, IMP3, LARP7, NOP16, NOP56, ZNF771

Set: DDX10
